Abnormal Femur Morphology MP:0000559
Mus musculus, Enrichr library MGI Mammalian Phenotype Level 4 2024

Set type: genes associated with a phenotype
Resource: http://www.informatics.jax.org/

Genes (63):
- Fbn2 (fibrillin 2)
- Mstn (myostatin)
- Cyp27b1 (cytochrome P450, family 27, subfamily b, polypeptide 1)
- Nos3 (nitric oxide synthase 3, endothelial cell)
- Irs1 (insulin receptor substrate 1)
- Tent5a (terminal nucleotidyltransferase 5A)
- Col1a1 (collagen, type I, alpha 1)
- Gpr87 (G protein-coupled receptor 87)
- Pitx1 (paired-like homeodomain transcription factor 1)
- Ppib (peptidylprolyl isomerase B)
- Slc38a2 (solute carrier family 38, member 2)
- Src (src proto-oncogene, non-receptor tyrosine kinase)
- Lrp5 (low density lipoprotein receptor-related protein 5)
- Igfals (insulin-like growth factor binding protein, acid labile subunit)
- Ank (progressive ankylosis)
- Smpd3 (sphingomyelin phosphodiesterase 3, neutral)
- Sp8 (trans-acting transcription factor 8)
- Psph (phosphoserine phosphatase)
- Runx2 (runt related transcription factor 2)
- Chpf (chondroitin polymerizing factor)
- Tgfb2 (transforming growth factor, beta 2)
- Thbs3 (thrombospondin 3)
- Vdr (vitamin D (1,25-dihydroxyvitamin D3) receptor)
- Bgn (biglycan)
- Cpap (centrosome assembly and centriole elongation protein)
- Csf1 (colony stimulating factor 1 (macrophage))
- Sik3 (SIK family kinase 3)
- Ostm1 (osteopetrosis associated transmembrane protein 1)
- Tgfbr3 (transforming growth factor, beta receptor III)
- Slc10a7 (solute carrier family 10 (sodium/bile acid cotransporter family), member 7)
- Hoxc10 (homeobox C10)
- Zmpste24 (zinc metallopeptidase, STE24)
- Timp1 (tissue inhibitor of metalloproteinase 1)
- Foxc1 (forkhead box C1)
- Prkd3 (protein kinase D3)
- Fam20c (FAM20C, golgi associated secretory pathway kinase)
- Ror2 (receptor tyrosine kinase-like orphan receptor 2)
- Gdf5 (growth differentiation factor 5)
- Pcolce (procollagen C-endopeptidase enhancer protein)
- Bmp5 (bone morphogenetic protein 5)
- Snx10 (sorting nexin 10)
- Pcsk5 (proprotein convertase subtilisin/kexin type 5)
- Galnt3 (polypeptide N-acetylgalactosaminyltransferase 3)
- Bbln (bublin coiled coil protein)
- Kl (klotho)
- Fgf23 (fibroblast growth factor 23)
- P3h1 (prolyl 3-hydroxylase 1)
- Col9a1 (collagen, type IX, alpha 1)
- Frzb (frizzled-related protein)
- Fgfr3 (fibroblast growth factor receptor 3)
- Spon1 (spondin 1, (f-spondin) extracellular matrix protein)
- Ap4e1 (adaptor-related protein complex AP-4, epsilon 1)
- Lrrk1 (leucine-rich repeat kinase 1)
- Col9a2 (collagen, type IX, alpha 2)
- Col12a1 (collagen, type XII, alpha 1)
- Tpo (thyroid peroxidase)
- Duoxa2 (dual oxidase maturation factor 2)
- Il6st (interleukin 6 signal transducer)
- Col1a2 (collagen, type I, alpha 2)
- Notch2 (notch 2)
- Col10a1 (collagen, type X, alpha 1)
- Bnip2 (BCL2/adenovirus E1B interacting protein 2)
- Ocln (occludin)
